Phosphatidylinositol 5 kinases (PI-5K)
Drosophila melanogaster, FlyBase gene groups

Identifier: FBgg0001278
Parent terms: subgroup of Phosphatidylinositol kinases (PI-K)

Members (3):
- fab1 (fab1 kinase)
- PIP5K59B (Phosphatidylinositol 4-phosphate 5-kinase 59B)
- sktl (skittles)
